# regulation of extracellular matrix organization

Organism: Xenopus tropicalis
Source: Gene Ontology annotations
Aspect: biological process
Evidence codes: IBA biological aspect of ancestor

Any process that modulates the frequency, rate or extent of extracellular matrix organization.

Genes annotated directly (1):
- angptl7 (angiopoietin like 7): involved in, IBA

Further genes annotated to more specific terms (2):
- ddr2l (discoidin domain receptor tyrosine kinase 2 like)
- ddr2 (discoidin domain receptor tyrosine kinase 2)

Identifier: GO:1903053
Synonyms: regulation of extracellular matrix organisation
Parent terms: is a regulation of cellular component organization
Regulates: regulates extracellular matrix organization
Child terms with annotated genes: regulation of extracellular matrix disassembly (2)
